nuclear division
Rattus norvegicus, Gene Ontology annotations

The division of a cell nucleus into two nuclei, with DNA and other nuclear contents distributed between the daughter nuclei.

Identifier: GO:0000280
Parent terms: is a organelle fission
Child terms with annotated genes: meiotic nuclear division (203); mitotic nuclear division (162)
Aspect: biological process
Further genes annotated only to more specific terms: 336
Evidence codes: IEA electronic annotation

Genes annotated directly: involved in, IEA (5):
- Cenpe (centromere protein E)
- Espl1 (extra spindle pole bodies like 1, separase)
- Ska1 (spindle and kinetochore associated complex subunit 1)
- Ttk (Ttk protein kinase)
- Wapl (WAPL cohesin release factor)
